Chromosome UScaf1441
Sus scrofa, miEAA, miRBase Chromosomes mature

microRNAs (2):
- ssc-miR-7143-5p
- ssc-miR-7143-3p
